abnormality of limb bone morphology
Homo sapiens, Harmonizome dataset HPO Gene-Disease Associations

Any abnormality of bones of the arms or legs. (Human Phenotype Ontology, HP_0002813)

Link: http://compbio.charite.de/hpoweb/showterm?id=HP:0002813
Set type: phenotype
Association: gene-phenotype associations by mapping disease genes to disease phenotypes
Measurement: association by data aggregation

Genes (1027):
A2ML1, AAAS, AARS1, ABCA12, ABCC8, ABCC9, ABCD3, ABHD12, ACAN, ACOX1, ACP5, ACSL4, ACTA1, ACTB, ACTG1, ACTG2, ACVR1, ACVRL1, ADA, ADAMTS10, ADAMTS2, ADAMTSL2, ADCY5, ADGRG1, ADK,
ADNP, AGA, AGGF1, AGPAT2, AGPS, AHI1, AIFM1, AIP, AKT1, AKT2, AKT3, ALDH18A1, ALG3, ALMS1, ALOX12B, ALPL, ALS2, ALX3, AMACR, AMER1, AMMECR1, ANK1, ANKH, ANKRD11, ANO10,
ANO5, ANOS1, ANTXR1, ANTXR2, AP3B1, AP4B1, AP4E1, AP4M1, AP4S1, APTX, AR, ARHGAP31, ARID1A, ARID1B, ARL13B, ARL6, ARNT2, ARSB, ARSL, ARVCF, ARX, ASNS, ASXL1, ATL1, ATL3,
ATP2A2, ATP6V0A2, ATP7A, ATR, ATRIP, ATRX, B2M, B3GALNT2, B3GALT6, B3GAT3, B3GLCT, B3GNT1, B4GALNT1, B4GALT7, B9D1, B9D2, BAG3, BANF1, BAZ1B, BBIP1, BBS1, BBS10, BBS12, BBS2, BBS4,
BBS5, BBS7, BBS9, BCOR, BCR, BHLHA9, BICD2, BIN1, BLM, BMP1, BMP15, BMP2, BMP4, BMPER, BMPR1A, BMPR1B, BPNT2, BRAF, BRCA2, BRIP1, BRWD3, BSCL2, BTRC, BUB1, BUB1B,
BUB3, C12orf57, C19orf12, C2CD3, CA2, CACNA1C, CANT1, CAPN3, CASR, CAV1, CAV3, CBS, CC2D2A, CCBE1, CCDC22, CCDC8, CCN2, CCN6, CCND2, CCNQ, CCR6, CCT5, CD96, CDAN1, CDC6,
CDH3, CDIN1, CDKL5, CDKN1C, CDT1, CEP126, CEP152, CEP164, CEP290, CEP41, CEP57, CFAP418, CHD7, CHL1, CHMP1A, CHN1, CHRM3, CHRNA1, CHRNA7, CHRND, CHRNG, CHST14, CHST3, CHSY1, CHUK,
CILK1, CITED2, CLCF1, CLCN5, CLCN7, CLIP2, CNTN1, CNTN4, COASY, COG1, COG6, COL10A1, COL11A1, COL11A2, COL12A1, COL17A1, COL1A1, COL1A2, COL27A1, COL2A1, COL3A1, COL4A1, COL5A1, COL5A2, COL6A1,
COL6A2, COL6A3, COL7A1, COL9A1, COL9A2, COL9A3, COLEC11, COMP, COMT, COQ8A, COX7B, CPAP, CPLANE1, CPT2, CRBN, CREBBP, CRKL, CRLF1, CRPPA, CRTAP, CRYAB, CSPP1, CTC1, CTDP1, CTNND2,
CTNS, CTSC, CTSK, CUL4B, CUL7, CYP19A1, CYP26B1, CYP27B1, CYP2R1, CYP7B1, DACT1, DAG1, DCAF8, DCHS1, DCLRE1C, DCTN1, DDC, DDHD1, DDR2, DDX11, DDX59, DES, DHCR24, DHCR7, DHODH,
DIS3L2, DLL3, DLX3, DLX5, DMD, DMPK, DNAJB2, DNAJB6, DNM2, DOCK6, DOK7, DOLK, DPAGT1, DPM1, DPYS, DSE, DSP, DST, DUSP6, DYM, DYNC1H1, DYNC2H1, DYNC2I1, DYNC2I2, DYRK1A,
EBP, ECE1, ECEL1, EDA, EDA2R, EDN3, EDNRB, EFEMP2, EFNB1, EFTUD2, EGR2, EHHADH, EHMT1, EIF2AK3, EIF4A3, ELN, EMD, EMG1, ENG, EOGT, EP300, EPHX1, ERCC1, ERCC2, ERCC4,
ERCC5, ERCC6, ERCC8, ERF, ERLIN2, ESCO2, EVC, EVC2, EXOSC3, EXT1, EXT2, EYA1, EZH2, FA2H, FAM111A, FAM20C, FANCA, FANCB, FANCC, FANCD2, FANCE, FANCF, FANCG, FANCI, FANCL,
FANCM, FAT4, FBLN1, FBLN5, FBN1, FBN2, FBXL4, FBXO38, FBXO7, FBXW4, FERMT1, FEZF1, FGD1, FGD4, FGF10, FGF14, FGF16, FGF17, FGF20, FGF23, FGF8, FGF9, FGFR1, FGFR2, FGFR3,
FHL1, FIG4, FKBP10, FKBP14, FKRP, FKTN, FLII, FLNA, FLNB, FLNC, FLRT3, FLVCR1, FMR1, FNBP4, FOS, FOXG1, FRAS1, FREM2, FSHR, FTO, FTSJ1, FUCA1, FUZ, FXN, G6PC3,
GABRD, GALNS, GAN, GARS1, GATA1, GATA2, GATA4, GATA5, GATA6, GBA1, GBA2, GCH1, GCK, GDAP1, GDF1, GDF5, GDF6, GDNF, GGCX, GHR, GJA1, GJA5, GJB1, GJB2, GJB3,
GJB4, GJB6, GJC2, GLA, GLB1, GLE1, GLI2, GLI3, GLRA1, GLRB, GLUL, GNAQ, GNAS, GNAS-AS1, GNB4, GNE, GNPAT, GNPTAB, GNPTG, GORAB, GP1BB, GPC3, GPC4, GPC6, GPHN,
GPX4, GRIP1, GRM1, GSC, GTF2I, GTF2IRD1, GUSB, H19, HBA1, HBA2, HBB, HDAC4, HDAC6, HDAC8, HERC2, HES7, HESX1, HGD, HHAT, HIC1, HINT1, HIRA, HK1, HLA-DRB1, HMGA2,
HNRNPDL, HOXA11, HOXA13, HOXD10, HOXD13, HPGD, HPRT1, HRAS, HS6ST1, HSD17B10, HSD17B4, HSF4, HSPB1, HSPB8, HSPG2, HUWE1, HYAL1, HYLS1, IDH1, IDH2, IDS, IDUA, IFITM5, IFT122, IFT140,
IFT172, IFT27, IFT43, IFT80, IGF1, IGF1R, IGHMBP2, IHH, IKBKG, IL11RA, IL17RD, IL2RG, IL7R, INF2, INPP5E, INPPL1, INS, INSR, IRF5, IRF6, IRX5, ITCH, ITGA8, ITGB4, JAG1,
KANSL1, KARS1, KAT6B, KCNA1, KCNAB2, KCNE5, KCNJ11, KCNJ2, KCNJ8, KCNQ1OT1, KCTD1, KDM5C, KDM6A, KIAA0319L, KIF1A, KIF1B, KIF22, KIF5A, KIF7, KIFBP, KISS1R, KIT, KLLN, KMT2A, KMT2D,
KPTN, KRAS, KRT1, KRT10, KRT14, KRT16, KRT17, KRT5, KRT9, L1CAM, LAMA3, LAMB3, LAMC2, LAMP2, LARGE1, LBR, LEMD3, LETM1, LFNG, LIFR, LIG4, LIMK1, LITAF, LMBR1, LMNA,
LMX1B, LPIN2, LRBA, LRP4, LRP5, LRSAM1, LTBP2, LTBP4, LYST, LZTFL1, MAFB, MAGEL2, MAN2B1, MAP2K1, MAP2K2, MAPK1, MASP1, MATN3, MATR3, MBD5, MBTPS2, MCOLN1, MECP2, MED12, MEF2C,
MEGF10, MEGF8, MESP2, METTL23, MFN2, MGAT2, MGP, MIPOL1, MIR17HG, MKKS, MKS1, MMP1, MMP13, MMP14, MMP2, MMP9, MNX1, MOGS, MPST, MPV17, MPZ, MRPS16, MSX2, MTAP, MTM1,
MTMR2, MTRFR, MYBPC1, MYCN, MYH14, MYH3, MYH7, MYH8, MYOT, NAA10, NBAS, NDE1, NDN, NDRG1, NECTIN1, NECTIN4, NEFL, NEK1, NEK8, NELFA, NF1, NFIX, NGF, NGLY1, NHS,
NIN, NIPA1, NIPBL, NKX2-5, NKX3-2, NLRP1, NLRP3, NOD2, NOG, NOTCH1, NOTCH2, NOTCH3, NPHP1, NPR2, NR2F1, NR5A1, NRAS, NRTN, NSD1, NSD2, NSDHL, NSMF, NSUN2, NT5C2, NTNG1,
NTRK1, OBSL1, OCRL, OFD1, ORC1, ORC4, ORC6, P3H1, PAFAH1B1, PALB2, PANK2, PAPSS2, PAX1, PAX2, PAX3, PCCA, PCCB, PCNA, PCNT, PCYT1A, PDE4D, PDE6D, PDGFRA, PDGFRB, PDK3,
PEPD, PEX1, PEX10, PEX11B, PEX12, PEX13, PEX14, PEX16, PEX19, PEX2, PEX26, PEX3, PEX5, PEX6, PEX7, PHEX, PHF6, PHF8, PHGDH, PHYH, PIEZO2, PIGL, PIGT, PIGV, PIK3CA,
PIK3R1, PIK3R2, PITX1, PLA2G6, PLEC, PLEKHG5, PLEKHM1, PLOD1, PLOD2, PLOD3, PLP1, PMP22, PNPLA6, POC1A, POLG, POMGNT1, POMGNT2, POMK, POMT1, POMT2, POR, PORCN, PQBP1, PRDM16, PRDM5,
PRG4, PRICKLE2, PRKAR1A, PROK2, PROKR2, PRPS1, PRX, PSAP, PSAT1, PSMB8, PSMC3IP, PTCH1, PTCH2, PTDSS1, PTEN, PTF1A, PTH1R, PTHLH, PTPN11, PUF60, PYCR1, RAB18, RAB23, RAB33B, RAB3GAP1,
RAB3GAP2, RAB7A, RAD21, RAD51C, RAF1, RAG1, RAG2, RAI1, RAPSN, RARS2, RASA1, RB1, RBBP8, RBM10, RBM28, RBM8A, RBPJ, RECQL4, REEP1, REEP2, RET, RETREG1, RFC2, RHBDF2, RIN2,
RIPK4, RIT1, RMRP, RNF216, RNU4ATAC, ROR2, RPGRIP1, RPGRIP1L, RPL11, RPL15, RPL26, RPL35A, RPL5, RPS10, RPS17, RPS19, RPS24, RPS26, RPS29, RPS6KA3, RPS7, RTN2, RUNX2, RXYLT1, RYR1,
SACS, SALL1, SALL4, SAMHD1, SATB2, SBDS, SBF1, SBF2, SC5D, SCARF2, SCN9A, SDCCAG8, SDHB, SDHC, SDHD, SEC23A, SELENON, SEM1, SEMA3A, SEMA3E, SEMA5A, SERPINF1, SERPINH1, SETBP1, SETX,
SF3B4, SFTPA2, SFTPB, SFTPC, SGCA, SGCB, SGCD, SGCG, SH2B1, SH3PXD2B, SH3TC2, SHANK3, SHH, SHOC2, SHOX, SHROOM4, SIL1, SIM1, SIX6, SKI, SLC12A6, SLC16A2, SLC17A5, SLC25A19, SLC26A2,
SLC29A3, SLC2A10, SLC33A1, SLC34A3, SLC35A3, SLC35D1, SLC39A13, SLC52A2, SLC52A3, SLC5A7, SLC6A5, SLC6A8, SLC9A6, SLCO2A1, SLCO5A1, SLURP1, SLX4, SMAD3, SMAD4, SMARCA2, SMARCA4, SMARCAD1, SMARCAL1, SMARCB1, SMARCE1,
SMC1A, SMC3, SMCHD1, SMOC1, SMS, SNIP1, SNRPN, SNX10, SNX3, SOS1, SOST, SOX10, SOX11, SOX18, SOX9, SPART, SPECC1L, SPG11, SPG7, SPRY4, SPTLC1, SPTLC2, SRCAP, SRD5A3, STAC3,
STAMBP, STIM1, STK11, STUB1, STX16, SUFU, SULF1, SUMF1, TACR3, TAF2, TAFAZZIN, TARS2, TBC1D24, TBC1D7, TBCE, TBL2, TBX1, TBX15, TBX2, TBX22, TBX3, TBX4, TBX5, TBXAS1, TCAP,
TCF12, TCF4, TCIRG1, TCTN1, TCTN2, TCTN3, TDP1, TFAP2A, TFAP2B, TGFB1, TGFB2, TGFB3, TGFBR1, TGFBR2, THRA, TMCO1, TMEM138, TMEM165, TMEM216, TMEM231, TMEM237, TMEM67, TMEM70, TNFRSF11B, TNFRSF1A,
TNFSF11, TNNI2, TNNT3, TNPO3, TNXB, TP63, TPM2, TPM3, TRAPPC11, TRAPPC2, TREM2, TREX1, TRIM2, TRIM32, TRIP11, TRPS1, TRPV4, TSC1, TSC2, TSEN54, TTC21B, TTC8, TTN, TTPA, TUBB3,
TWIST1, TYROBP, UBA1, UBE2A, UBE3B, UBR1, UFD1, UMPS, UPF3B, UQCC2, UROS, USP9X, VAMP1, VANGL1, VCP, VDR, VIPAS39, VLDLR, VPS13A, VPS13B, VPS33B, VRK1, WASHC5, WDPCP, WDR11,
WDR19, WDR35, WDR81, WFS1, WNK1, WNT10B, WNT3, WNT5A, WNT7A, WRN, XYLT1, YARS1, YWHAE, ZBTB16, ZBTB20, ZC4H2, ZDHHC15, ZDHHC9, ZFPM2, ZFYVE26, ZFYVE27, ZIC3, ZMPSTE24, ZNF423, ZNF469,
ZNF592, ZSWIM6
